Organism: Homo sapiens
Source: DisGeNET, all sources
Class: Finding

Score 0.1 to 0.3 (71):
- BRCA1 (BRCA1 DNA repair associated)
- CREBBP (CREB binding lysine acetyltransferase)
- DYRK1A (dual specificity tyrosine phosphorylation regulated kinase 1A)
- EP300 (EP300 lysine acetyltransferase)
- FGFR3 (fibroblast growth factor receptor 3)
- FGFR2 (fibroblast growth factor receptor 2)
- GJB2 (gap junction protein beta 2)
- HSPG2 (heparan sulfate proteoglycan 2)
- IGF1 (insulin like growth factor 1)
- KCNJ8 (potassium inwardly rectifying channel subfamily J member 8)
- LIG4 (DNA ligase 4)
- MAB21L1 (mab-21 like 1)
- MAN2B1 (mannosidase alpha class 2B member 1)
- KMT2A (lysine methyltransferase 2A)
- NBN (nibrin)
- NOTCH2 (notch receptor 2)
- PEPD (peptidase D)
- PIK3C2A (phosphatidylinositol-4-phosphate 3-kinase catalytic subunit type 2 alpha)
- RAD21 (RAD21 cohesin complex component)
- RPS6KA3 (ribosomal protein S6 kinase A3)
- SMARCA2 (SWI/SNF related BAF chromatin remodeling complex subunit ATPase 2)
- SMARCE1 (SWI/SNF related BAF chromatin remodeling complex subunit E1)
- SOS1 (SOS Ras/Rac guanine nucleotide exchange factor 1)
- SOX11 (SRY-box transcription factor 11)
- TAF6 (TATA-box binding protein associated factor 6)
- TBX2 (T-box transcription factor 2)
- TCOF1 (treacle ribosome biogenesis factor 1)
- TWIST1 (twist family bHLH transcription factor 1)
- XRCC4 (X-ray repair cross complementing 4)
- SMC1A (structural maintenance of chromosomes 1A)
- ARID1A (AT-rich interaction domain 1A)
- PLA2G6 (phospholipase A2 group VI)
- DPM2 (dolichyl-phosphate mannosyltransferase subunit 2, regulatory)
- SMC3 (structural maintenance of chromosomes 3)
- POLR1C (RNA polymerase I and III subunit C)
- KMT2B (lysine methyltransferase 2B)
- TMEM94 (transmembrane protein 94)
- TECPR2 (tectonin beta-propeller repeat containing 2)
- SLC12A6 (solute carrier family 12 member 6)
- ABCC9 (ATP binding cassette subfamily C member 9)
- LRPPRC (leucine rich pentatricopeptide repeat containing)
- STAG2 (STAG2 cohesin complex component)
- RAB18 (RAB18, member RAS oncogene family)
- RAB3GAP2 (RAB3 GTPase activating non-catalytic protein subunit 2)
- NIPBL (NIPBL cohesin loading factor)
- SH2B1 (SH2B adaptor protein 1)
- ANKRD11 (ankyrin repeat domain 11)
- SLC25A24 (solute carrier family 25 member 24)
- POLR1D (RNA polymerase I and III subunit D)
- NANS (N-acetylneuraminate synthase)
- TMCO1 (transmembrane and coiled-coil domains 1)
- NSUN2 (NOP2/Sun RNA methyltransferase 2)
- SETD5 (SET domain containing 5)
- PACS1 (phosphofurin acidic cluster sorting protein 1)
- FRMD4A (FERM domain containing 4A)
- ERMARD (ER membrane associated RNA degradation)
- HDAC8 (histone deacetylase 8)
- KLHL7 (kelch like family member 7)
- TBC1D24 (TBC1 domain family member 24)
- ARID1B (AT-rich interaction domain 1B)
- DOCK6 (dedicator of cytokinesis 6)
- IRF2BPL (interferon regulatory factor 2 binding protein like)
- ROGDI (rogdi atypical leucine zipper)
- KREMEN1 (kringle containing transmembrane protein 1)
- DOCK7 (dedicator of cytokinesis 7)
- COG7 (component of oligomeric golgi complex 7)
- TBC1D20 (TBC1 domain family member 20)
- VPS13B (vacuolar protein sorting 13 homolog B)
- AFG2A (AAA ATPase AFG2A)
- ARX (aristaless related homeobox)
- ASXL1 (ASXL transcriptional regulator 1)

Disease: Low anterior hairline
UMLS: C1842366
